GO term: urea carboxylase activity
Species: Candida albicans SC5314
Database: Gene Ontology annotations
Description: Catalysis of the reaction: ATP + bicarbonate + urea = ADP + 2 H+ + phosphate + urea-1-carboxylate.
Identifier: GO:0004847
Parent terms: is a ligase activity, forming carbon-nitrogen bonds
Aspect: molecular function
Evidence codes: IBA biological aspect of ancestor; IMP mutant phenotype

Genes annotated directly (1):
- DUR1,2 (bifunctional urea carboxylase/allophanate hydrolase): enables, IMP PMID:19188358; IMP PMID:23144764; IBA
